# ENG

Organism: Homo sapiens
Source: Harmonizome dataset Pathway Commons Protein-Protein Interactions
Set type: interacting protein
Association: protein-protein associations from low-throughput or high-throughput protein-protein interaction data
Measurement: association by data aggregation

endoglin. This gene encodes a homodimeric transmembrane protein which is a major glycoprotein of the vascular endothelium. This protein is a component of the transforming growth factor beta receptor complex and it binds to the beta1 and beta3 peptides with high affinity. Mutations in this gene cause hereditary hemorrhagic telangiectasia, also known as Osler-Rendu-Weber syndrome 1, an autosomal dominant multisystemic vascular dysplasia. This gene may also be involved in preeclampsia and several types of cancer. Alternatively spliced transcript variants encoding different isoforms have been found for this gene. [provided by RefSeq, May 2013] (NCBI Entrez Gene Database, 2022)

Genes (53):
ACVR1, ACVR2A, ACVR2B, ACVRL1, ARRB2, BMP2, BMP7, CD109, CD276, CD44, CD55, CD59, CPM, CSPG4, DAG1, DSG2, DYNLT4, FOLR1, GAPDH, GNAI2, HLA-A, INHBA, ITGA5, ITGB1, JCHAIN,
L1CAM, LGALS3, LRG1, MAPK1, MAPK3, MMP14, MPZL1, P4HB, PDIA6, PLXNB2, PPFIA3, PROCR, RAB10, SLC1A5, SMAD1, SMAD5, SMAD6, SMAD7, SMAD9, TFRC, TGFB1, TGFB2, TGFB3, TGFBR1, TGFBR2,
TGFBR3, TUFM, VTN

Link: http://www.ncbi.nlm.nih.gov/gene/2022
